microRNA set: SSBP2
Species: Homo sapiens
Database: miEAA, miRTarBase mature

microRNAs (119):
hsa-miR-1227-3p, hsa-miR-1247-3p, hsa-miR-1262, hsa-miR-1273h-5p, hsa-miR-1281, hsa-miR-1297, hsa-miR-1299, hsa-miR-1343-3p, hsa-miR-139-3p, hsa-miR-149-3p, hsa-miR-1827, hsa-miR-216b-5p, hsa-miR-219b-3p, hsa-miR-23a-5p, hsa-miR-23b-5p, hsa-miR-25-5p, hsa-miR-26a-5p, hsa-miR-26b-5p, hsa-miR-30b-3p, hsa-miR-3149, hsa-miR-3165, hsa-miR-3191-5p, hsa-miR-3192-5p, hsa-miR-326, hsa-miR-330-5p,
hsa-miR-34a-5p, hsa-miR-34c-5p, hsa-miR-3612, hsa-miR-363-5p, hsa-miR-3689a-3p, hsa-miR-3689b-3p, hsa-miR-3689c, hsa-miR-3689d, hsa-miR-3929, hsa-miR-411-5p, hsa-miR-4252, hsa-miR-4258, hsa-miR-4433a-3p, hsa-miR-4443, hsa-miR-4465, hsa-miR-4478, hsa-miR-4485-5p, hsa-miR-449a, hsa-miR-449b-5p, hsa-miR-451b, hsa-miR-4537, hsa-miR-455-3p, hsa-miR-4649-3p, hsa-miR-4666b, hsa-miR-4683,
hsa-miR-4696, hsa-miR-4701-3p, hsa-miR-4713-5p, hsa-miR-4722-5p, hsa-miR-4728-5p, hsa-miR-4735-5p, hsa-miR-4768-3p, hsa-miR-4772-3p, hsa-miR-4775, hsa-miR-4793-3p, hsa-miR-4794, hsa-miR-485-5p, hsa-miR-493-3p, hsa-miR-5011-3p, hsa-miR-508-5p, hsa-miR-5091, hsa-miR-518c-5p, hsa-miR-542-3p, hsa-miR-550b-2-5p, hsa-miR-590-3p, hsa-miR-6076, hsa-miR-6128, hsa-miR-619-3p, hsa-miR-629-3p, hsa-miR-6499-3p,
hsa-miR-650, hsa-miR-6501-3p, hsa-miR-6512-3p, hsa-miR-6513-3p, hsa-miR-6516-5p, hsa-miR-660-3p, hsa-miR-661, hsa-miR-664a-5p, hsa-miR-6720-5p, hsa-miR-6736-5p, hsa-miR-6742-3p, hsa-miR-6745, hsa-miR-6764-3p, hsa-miR-6776-5p, hsa-miR-6779-5p, hsa-miR-6780a-5p, hsa-miR-6783-3p, hsa-miR-6785-5p, hsa-miR-6791-3p, hsa-miR-6797-3p, hsa-miR-6799-5p, hsa-miR-6808-5p, hsa-miR-6824-3p, hsa-miR-6829-3p, hsa-miR-6832-5p,
hsa-miR-6849-3p, hsa-miR-6851-5p, hsa-miR-6852-5p, hsa-miR-6867-3p, hsa-miR-6883-5p, hsa-miR-6884-5p, hsa-miR-6888-5p, hsa-miR-6893-5p, hsa-miR-7106-5p, hsa-miR-7108-3p, hsa-miR-7160-5p, hsa-miR-766-3p, hsa-miR-7703, hsa-miR-7851-3p, hsa-miR-7854-3p, hsa-miR-8062, hsa-miR-875-3p, hsa-miR-939-3p, hsa-miR-940
